Transcription factor: Prdm1 (PR domain containing 1, with ZNF domain)
Organism: Mus musculus
Source: TFLink, small- and large-scale evidence (part 1 of 4)

Targets (12821):
Ddias, Gm10521, Fbxo32, Ptprn2, Pikfyve, Slfn8, Or10x4, Ppp1r26, Coasy, Tmem11, Gm28044, Vipr2, Tvp23a, Slc35d3, Xpnpep1, Clpb, Cd59a, Crebrf, Nlrp1b, Cbx6, Slc27a4, Kin, Ino80e, Ppp4r2, Spats1,
Pkia, Foxn2, Trim30b, Mrpl32, Ndufs1, Cdca2, Plekho1, Bud31, Nbea, Alas1, Wdr6, Plekha4, Cbll1, Phf7, Mllt10, Sowahc, Zfp422, Rcan3, Hmga1, Adtrp, Foxa1, Bbs5, Parn, Il17rb, Plcl1,
Rabgef1, Kif23, Mtmr14, Tspan5, Dhx30, Itgb5, Zmynd8, Cbr4, Smad3, Thop1, Chdh, Parpbp, Gm10719, Mlh3, Kcnip3, Zbtb38, Galnt3, Cox18, Rsph10b, Rnf25, Mecom, Scn3a, Dok3, Sdr39u1, Rabl2,
Pex12, Bdp1, Gpr108, Pklr, Map3k14, Rbm39, Rpia, Adora3, Tpp1, Gdpd5, Gnai1, Bcl7a, Abr, Etnppl, Zfp280c, Ddx54, Lgals3bp, Gpatch4, Cyb561a3, Pramex1, Arhgef39, Chrnb1, Lamc1, Atxn3, Msrb1,
Syt3, Anp32e, Sacs, Gale, Ndufb4, Actb, Adamts10, Trnau1ap, Nol12, Phgr1, Ptgfr, Fndc1, Atf4, Ctxn1, Xpc, Golt1a, Txlnb, Ppp1r12a, Gm10964, Timm9, Kdelr2, Zfp472, Slitrk2, Tpst2, Slc66a2,
Muc2, Mrps9, Inpp5d, Setd2, Dnajb11, Gm28038, Rnf113a1, A930033H14Rik, Kif18b, Tcn2, Ylpm1, Dnm2, Acad8, Adarb1, Setd6, Xpo4, Zfp839, Plch1, Pxk, Ammecr1l, Wfdc3, Eef1d, Pex5, Dnhd1, Armcx1,
Ranbp6, Supt6, Capn5, Ushbp1, Ptrhd1, Ninj1, Ces2c, Aif1l, Klf10, Slc25a33, Dusp2, Dusp18, Psmb1, BC029722, Synj1, Zbtb39, Aar2, Fut8, Pak3, Usp32, Nhsl1, Trpc1, Aadacl3, Rab27a, Ndrg1,
Cenpo, Alkbh3, Dusp4, Etd, Cntnap1, Ift22, Ntrk3, Sf3a2, Eif3i, 3100002H09Rik, Fosb, Gng10, Pla2g3, Grk4, Sec11c, Smndc1, Nme2, Ralb, Irs2, Mia3, Flnb, Gbgt1, Zfp426, Rcc2, Rab3c,
Arhgef7, Cs, Ctsf, Zfp688, Srrm4, Tas2r102, Irf2bpl, Enox1, Ksr1, Asap1, Mrm3, Mbnl1, Mvb12a, Nsfl1c, Mettl21c, Gzmb, Slc35a4, Gpcpd1, Zic3, Snx18, Dnaaf4, Gm6658, Jag1, Arl4c, Ap5b1,
Mlec, Epm2a, Miga2, Tle2, Lrrc59, Taar7a, Ccdc93, Sun1, Ufm1, Isca2, 1810010H24Rik, Tgfa, Lonrf1, Rmc1, H13, 1700009N14Rik, Dysf, Klf7, Cyb5r4, Dcaf15, Ca13, Arhgap12, Akip1, Ppid, Hip1,
Gtf2e2, Mrpl16, Hecw2, Ccdc88a, Vmn1r203, Ube2d2a, Dlg3, Tmem42, Hnrnpf, Impg2, Cfap97, Vwf, Abraxas2, Cpt2, Skint5, Nrsn1, Gab2, Mob2, Naa40, Ifit1bl2, Copb2, Prr19, Zranb2, Rex1bd, Ms4a4c,
Calm1, Tulp2, Acads, Cib1, Cdc42se2, Ubqln1, Klf4, St3gal2, Cypt14-ps, Smad1, Noc2l, Ncam2, Spata1, Capn13, Slc25a1, Adamts7, C8a, Cotl1, Nxf1, Ank3, Shpk, Armcx5, Map2k4, Arhgap19, Sh3bgrl,
Pcnx3, Prdm1, Mga, Rad23a, Cnppd1, Nip7, Tango2, Gm21083, Pigyl, Slc6a4, Gm17535, Cks1b, Scmh1, St3gal4, Rab26, Tmem132c, Icam1, Commd2, Tg, Eif2ak1, Mid1ip1, Rrp7a, Slco3a1, Dusp6, Mast4,
Wasf3, Shroom4, Vhl, Esp4, Gprc5c, Shisa3, Adgrv1, Wdr70, Rock2, Tgfbr2, Taf4, Tph1, Akr7a5, Pla2g5, Clec2d, Ptpn7, Mrto4, Gramd1a, Arpp19, P2ry12, Vamp5, Ipcef1, Pds5a, Krtap12-1, Poglut1,
Ttc22, Idh3b, Ankrd46, Lrrc24, Pou2af1, Arf6, Arhgef26, Brat1, Lep, Cbx1, Atg4c, Oasl2, Or9i16, Ngrn, Nab1, Ube2e1, Rnf128, 1700020A23Rik, Plekha2, Glis2, Terb2, Polr1e, Dmtf1l, Dstn, St6gal2,
Prss32, Ipo13, Capn10, Serpini1, Slc25a44, Ccnk, Pla2g4c, Ermp1, Ints10, Ftsj3, Ptp4a1, Retreg3, Bptf, Ndufs8, Rhag, Naa30, Snrpd2, Cdk11b, Jam3, Hycc2, Tmem221, Sec13, Ubfd1, Zswim4, Tmem256,
Ms4a13, Pogk, Tmbim6, Prdm14, Cdc42, S100pbp, Prc1, Phactr3, Tmem242, Hoxc11, Atp11c, Nptn, F13b, Bltp1, Cldn18, Smo, Stab2, Cyb5a, Plscr3, Asic2, Nolc1, Cxcl13, Ptov1, Sys1, Hspa2,
Hectd4, Pim3, Tprkb, Rnf114, Zbtb34, Epop, Nsmaf, Aggf1, Mgrn1, Slc6a21, Zfp280b, Slc39a3, Siah1a, Atp5mc3, Rbis, Snurf, Dhrs13, Rbm5, Igsf9b, Fam187a, Emg1, Il12a, Lrrn3, Slc25a14, Wfdc15a,
Apba3, Zfp827, Ecrg4, Ptrh2, Gtf2i, Ilk, Mmab, Kmt5a, Otub1, Gpr21, Gm10295, Wdr83os, Ccdc192, Ascl5, Ptprb, Gm815, Zfp865, Foxp4, Ctu2, Nr1i2, Entrep1, Trmt1, Cog6, Pip4k2c, Plekhf2,
Rbm8a, Mpped1, Coro2a, Prdm16, Lrp5, Leprot, Csnk1g1, Hectd2, Or5t18, Lyzl1, Tmem86a, Prpf40a, Loxl4, Tmod1, Tubgcp6, Trim39, Scpep1, Pgap6, Bmp2k, Qrich1, Sufu, Shprh, Cacna1b, Shcbp1l, Snx16,
Fh1, Entpd2, Spryd4, Mrps18c, Trim41, Alpl, Ccdc24, Spmap2l, Ephb4, H2-Ob, Tmem26, Ndufaf2, Or4x13, Pagr1b, H2ac13, Qki, Rasd2, Rps6ka4, Sh3glb1, Wasf1, B3glct, Hspg2, Gm1330, Phactr2, Atxn2,
Metap2, Asb8, Ccser1, E130208F15Rik, Smarcd1, Gng14, Sprtn, Cxadr, Scrn3, Herpud2, Dtnbp1, Dnai7, Mafg, Ptges3l, Abhd2, Lancl1, Kif6, Nuak2, Ddx56, Plppr1, Tmem186, Slc2a1, Tcf12, Cul7, Matn2,
Tbc1d13, Aebp2, Diablo, Pex10, Arhgef9, Xpo5, Tusc3, Tulp1, Rnf146, Zc3h11a, Or4a77, Pcif1, Utp3, A130051J06Rik, Cyb561, Gapdh, Capza3, Ifnb1, Glipr1, Fbxo48, Chrna4, Casp8ap2, Bicdl1, Sohlh2, Prdx3,
Guk1, Gmeb1, Bst2, Bpifa2, Slc16a8, Lzic, Lce3e, Nme8, Hmox1, Nrp2, Nt5dc3, Zscan10, Cript, Cox5a, Mrpl24, Bmi1, Pebp4, Usp49, Tusc1, Ubxn11, Ms4a2, Sorl1, Iqce, Cox5b, Bean1,
Kctd10, Grk2, Hoxb5, Mme, Cyp4f37, Cmtr2, Mapda, Pcdh8, Vmn2r95, Dgat1, Nup58, Ppp1r10, Eapp, Tspan17, Nkain3, Agap3, Hes1, Ttf2, Ribc1, Nectin4, Slc38a12, Dnajc16, Tmem135, Bola3, Elob,
Abcc10, Or2w6, Yrdc, Erg28, B4galt3, Csrp3, Grik4, Ctsb, A430033K04Rik, Agpat4, Mtnd5, Aurkaip1, Trappc5, Tra2b, Nos1ap, Pycr2, H2ac20, Mms22l, Nme3, Pten, Mindy2, Snrpb2, Rabepk, Rhobtb2, Pdk4,
Gm2956, Atr, Sack1f, Slc25a10, Scp2d1, Mbp, Cfdp1, Raf1, Wipi1, Nmrk1, Zfp667, Slc24a4, Ndufb9, Mab21l4, Zfp24, Rhox10, H2bc22, Dnm3, Rpl35a, Vnn1, Mrgbp, Ube3b, Bcl11a, Larp7-ps, Myorg,
Qtrt1, Vasp, Abcb7, Slc2a9, Efnb3, Atg13, Haus1, Prlhr, Pdha1, Ap2s1, Dmbx1, Fnbp1, Galk2, Pfn1, Tomm20l, Cystm1, Nfe2l2, Ogfod3, Ubr4, Fra10ac1, Tmem8b, P2rx7, Loxl3, Fbxo9, Ighv14-1,
Sec24a, Cask, Abcg1, Duxf3, Rtn4ip1, Wdhd1, Epas1, Prrx1, Myh15, Fam229a, Lmna, Camsap1, Mfap2, BC025920, Acsf3, Ddb2, Ms4a20, Ifi211, Col19a1, Pxylp1, Tekt3, Cebpa, Axdnd1, Cc2d1a, Abca7,
Unk, Cpd, Eif2ak3, Samd14, Tnrc6b, Snapc3, Tlnrd1, Mzb1, Fgf13, Itln1, Kcna2, Mycl, Zbed4, Syde1, D430041D05Rik, Neurl4, Adgrg4, Ido1, Gad1, Acad9, Pbx4, Il13ra1, Rab8b, Evi5l, Zfp553,
Glul, Brca2, Efna4, Tbx22, Atp8b4, Rubcn, Ccdc83, Ppwd1, Asb2, Rab37, Krt222, Zhx3, Elp4, Dse, Tmem150a, Rbp2, Capn11, Top2b, Fgf12, Otud6b, Lmcd1, Efcab11, Gba2, Nog, Vapa,
Vars2, Noxa1, Ca6, Ca4, Or6c75, Neurl1a, Gin1, Magel2, Hsd3b7, Dag1, Gm11172, Rfk, Surf4, Mroh8, Slc2a13, Samm50, Camk2b, Tmem214, Bcl2l14, 9530068E07Rik, Cwh43, Saxo6, Rnase6, Nde1, Usp6nl,
Arfgef1, Cacna2d3, Xrcc3, Abca3, Pianp, Trmt5, Tmem45a, Myo9a, Atxn7l1, Ppp1r11, Ccnf, Pate6, Ceacam16, Fmnl1, Fis1, Gm10428, Tmprss11d, Gm28041, Tlr4, Ptpn22, Pip5k1c, Pitx1, Dmrta2, Gar1, Papss1,
St3gal3, Trir, Ctnna3, Serbp1, Cdkl3, Vmn2r52, Atp4a, Plpp2, Lias, Hal, Sgcg, Fastkd2, Ssc5d, Cdc37l1, Samd7, Dyrk4, Pcx, Terb1, Ciao2a, Eif4a3, Atf3, Creld2, Mlkl, Frs3, Sack1h,
Clstn1, Casp2, F11r, Slain1, Slc26a5, Memo1, Fbxo46, Evi2a, Tagap, Zic5, Spred2, Thra, Etv4, Mgat1, Eif2b2, Nhs, Pidd1, Grip1, Zfp354c, Slc46a1, Nusap1, Epc2, Cd300c, Mdfic, Smim29,
Rpl32, Lpxn, Actr6, Nr2c2, Coil, Slc38a3, Tbck, H2aj, Try10, Adgrl3, Vmn2r7, Abcg2, Slc22a29, Adat1, Tgfb3, Lrrc36, Mt1, Katnbl1, Zfp180, Eeig2, Cirbp, Adnp, Lnpk, Vmn1r8, Ighv3-8,
Iqcc, Pask, Nucleolin, Ei24, Riok2, H2-DMa, Eny2, Trbv12-1, Surf1, Pear1, Acsf2, Dop1a, Phyhipl, Fam117b, Prpsap1, Cyth1, Eif4g1, Ufc1, Dnm1l, Gm10718, Creb3l1, Lsg1, Ccdc122, Mis12, H2ac23,
Slc15a2, Ndrg3, Unc5d, Rnf5, Tnfrsf13b, Wnk2, Slc25a18, Mdn1, Rasd1, Dnajc19, Kif5b, Cilp2, Ifnl2, Epn1, Pdlim4, Dhrs11, Clcn6, Tspo2, Csn1s2a, H2bc18, Megf8, Fhod1, Klhl20, Lztfl1, Pgam5,
Zcchc2, Dcdc2a, Eif2b3, Glis3, Lhx8, Zfp787, Mxra8, 1700109H08Rik, Cdc42ep4, Dek, Dhfr, Csnk2b, Tax1bp3, Spata13, Fap, Cacna1i, Rgs3, Or12e8, 4930519P11Rik, Mbd3, Inhca, Gm20403, Garnl3, Aaas, Zfp9,
Alad, Tppp3, Tmem121b, Rps28, Lpcat4, Echs1, Trmt13, Crisp2, Fbxo42, Larp7, Cadm4, Rpusd3, Pias1, Atad3a, Vav2, Zic1, Ammecr1, Ramp2, Kdm6a, Maml1, Klhdc4, Trappc10, Grb10, Gad2, Mthfd1,
Mgme1, Tigit, Siral2, Pam, Zkscan16, Mrpl51, Phkb, Neil1, Zfp825, Slc2a12, Abi2, Zswim6, Pcdh7, Tmem64, Chmp6, Sik3, Itgb1bp1, Cyren, Nckap5l, Mrpl48, H2ac11, Gbx1, Imp3, Foxc2, Spam1,
Lamb3, Llph, Srpk2, Iftap, Dusp14, Dnajc13, Snai3, Gm10717, Garin5a, Bnip3, Tex14, Ly9, Akap12, Cdc37, Gpatch1, Eif3j1, Polr2c, Tmem39b, Ints4, Wdr55, Grsf1, Snx4, Slc39a13, Dbnl, Dgkh,
Pnpla6, Septin7, Gcn1, Ccdc91, Foxp2, Ezh2, Or10ak12, Rcor2, Ttc39a, Ogdh, Cpt1a, Kcnd3, Hspa4, Moxd1, Ager, Or52n4, Vamp9, Zbtb6, Cd99l2, Aldh7a1, Nudcd1, Ncaph, Itpr2, Nlrp4c, Maskbp3,
Prrt2, Heatr6, Ambra1, Wnt7b, Zfp322a, Gapvd1, Adrb3, Ppp2r3a, Zfp583, Zfp707, Abitram, Rps14, Btf3l4, Cdc25a, Samd8, Mei4, Cbx8, Smim15, Inpp5b, Tgfbr1, Gm28557, Myrfl, Pip4p2, Gabarapl2, Atl3,
H1f0, Prrc2b, Cdh2, Skic8, Rrm2b, Iglc2, Jakmip1, Apela, Med22, Zfp385b, Sdhaf3, Gtpbp8, Mad2l1, Tasor, Aspm, Rfx2, Ddx47, Ppp2r5d, Rnf38, Mthfsd, Tshr, Ckap2l, Cited2, Mesd, Ddhd1,
Nrp1, Dthd1, Grin2d, Stk4, Prl6a1, Gcnt1, Spc24, Zfp946, Coa7, Sbk1, Lsm4, Pfkfb4, Fmnl3, Slc35g2, Def8, Il22, Plce1, Dync1h1, Tas1r2, Dnaaf10, Prorsd1, Mocos, Ripk2, Zranb3, Slc40a1,
Utp15, Arl1, Mrpl40, Palb2, Kat6b, Mettl3, Cdkn2a, Gata3, Pou2f1, Fam13b, Adamts17, Asic3, B4galt1, Pgk2, Zfp365, Gmppb, Bnip1, Cped1, Npepps, Mlst8, Adamtsl5, Ska2, Tdp2, Acaa1a, Atg7,
Eef1g, Tmem143, Gpt2, Zfp143, Gpatch2, Aldh3a2, 1110004F10Rik, Casp9, Nup153, Scg2, Sstr5, Vwc2, Sdf2l1, Uap1, Large1, Cnot6, Erfe, Ttyh1, Nosip, Zfp251, Mad2l1bp, Ankrd34a, Nnmt, Luc7l3, Mrps30,
Chrac1, Cfap97d1, Purb, Nab2, Sf3b2, Inafm1, Prss44, Speer1d, Mcmbp, Gatad2a, Sardh, Smad6, Usp18, Rgs18, Elp6, Ap3m1, Cntnap5c, Pde4b, Pkdcc, Cnn3, Or2y1, Pabpc4, Lad1, Mettl14, Rmdn1,
Hcn1, Polr3h, Zfp27, Rab23, Ly6k, Gimap9, Socs3, Scd1, Phf20, Etfb, Cacybp, Phrf1, Cep104, Slc25a45, Scamp3, Cd2bp2, Ehhadh, Or51q1, Spg7, Letm1, Zbtb26, Catsper3, Nubp2, 2610318N02Rik, Rad54l,
Rps19, Timmdc1, Tmem9, Sgo2, Fut10, Mon1a, Idh3a, Zfp985, Brk1, Klra1, Ubxn7, Rnf40, Ebna1bp2, Megf11, Galnt14, Ppfibp1, Smim14, Tasp1, Def6, Vmn1r213, Sertad3, Crtac1, Frem3, Pwwp2b, H2-T5,
Galnt17, Psme4, Prr5, Zmym2, Pfdn5, Afap1l2, Lrp11, Dock9, Lgals9, Ccser2, Ap1g2, Rab14, Poli, Eif4e, Snx2, Sez6l2, Alpk2, Kcnip2, Wwp2, Fkbp1a, Rap1gap2, Ubr1, Pcsk7, Rims3, Cobl,
Igsf1, Ndufs7, Pipox, Brme1, Fig4, Parp4, Rbm11, Pex6, Slc15a1, Mlxip, Mfng, Idnk, Pop7, Trabd2b, Itsn1, Taf10, Eif4g3, Rabggta, Kctd12, Rbm4b, Ipmk, Ergic1, Plcz1, Polr3c, Rgp1,
Aicda, Trappc3l, Tgm1, Ntn3, Mgam, Slc44a1, Pitpnb, Thbs2, Cfap157, Gpatch3, St6gal1, Mcrs1, Nudt2, Phospho2, Hes2, Pold2, Zmiz1, Pafah1b3, Cnot2, Ephx3, Or55b3, Cnp, Uck2, Knop1, Iqcb1,
Minar1, Canx, Pbdc1, Lrp2bp, Clic3, Decr1, Lpar6, Rcsd1, Coq9, Ist1, Naip2, Pcmtd1, Fxr1, Mfap5, Triml1, Spo11, Kctd20, Ccnd1, Rabep1, Rps7, Pdlim2, Rps9, Sash1, Zfp637, Ccsap,
Fbf1, Coa6, Sgo1, Whrn, Uhrf2, Vps13a, Brpf3, Gtf2f2, Ezr, Lrmda, Msh6, Rpl22, Ola1, Tnik, Rragc, Htra2, Sfta2, Tspan3, Iffo1, Hax1, Urm1, Pik3r6, Scamp2, Mier1, Cstdc4,
Kbtbd13, Smim45, Lrrc8c, Zfp575, Vars1, Dip2a, Grcc10, Lce6a, Atg2b, Gli1, Abcb8, Zfp408, Tor1aip1, Chn1, Ccin, Slk, Dclre1a, Specc1, Ing2, Dpp4, Disp1, Babam1, H3c2, Mcph1, Marf1,
Gypc, Qars1, B2m, Apob, Dnajc8, Tbc1d32, Cep112, Arhgef12, Brox, Rest, Cftr, Elf1, Aifm1, Hsf2, Scrg1, Pphln1, Defb15, Ncor2, Eml6, Get3, Nynrin, Vps35l, Heatr1, Stx4a, Noc3l,
Sbno1, Topors, Gnb1l, Sod3, Zscan25, Osgin1, Ptpn18, 6430550D23Rik, Ppia, Sh3gl1, Or8b51, Bhlhe41, Slc30a6, Abcg5, Cfap210, Usp35, Pa2g4, Capn7, Mcm3, Tnip1, Proser3, Lrrc40, Tob2, Pmp22, Slc9d1,
Pkib, Elk3, Vezf1, Cat, Jkamp, B4galt7, Gid8, Stx11, Pcdh11x, Prmt5, Cpt1b, Samsn1, Sec62, Prmt2, Ddx27, Kdm4c, Manf, Zfp866, Kcnj2, Cntd1, Ilf2, Mat2a, Rad23b, Sel1l3, Sppl2b,
Igf2bp2, Stk32a, Ddi1, Tox4, Ripk1, Clcn7, Smarca4, Fam8a1, Dad1, Utp25, Reep6, Dis3l, Gfm1, Nipa1, Hemgn, Prpf8, Cdk2ap1, Parp11, Ppard, R3hcc1l, Trpm1, Cdc7, Mip, Hadha, Mettl17,
Osbpl7, Smim30, Epg5, Xpnpep3, Apobr, Bora, Mtcl1, Inhbc, Pla2g6, Traf2, Anp32a, Setmar, Slc4a11, Pdzph1, Pabpc1, Acd, Mosmo, Kpna4, Ccdc188, Cbs, Mospd2, Serpinb5, Faap20, Ostm1, Casz1,
Gm49948, Arhgap8, D5Ertd579e, Phlda1, Cxxc1, Puf60, Fbxo4, Socs2, Ddx41, Gm10217, Sfn, Dtwd1, Sypl2, Ccdc30, Mxd1, Tdrd5, Pigf, Rasl11a, Tmem218, Mmgt2, Coro7, Cdk20, Shc4, Tbc1d8b, Tmem151a,
Yae1d1, Scml4, Erlec1, Paox, Sgk1, Rbp4, Adra1a, Adgrl4, Myl12a, Cdc25b, Ifi204, Nars2, Cracdl, Afg3l2, Prrt3, Tlcd5, Gdf3, Mbnl3, Nadsyn1, Dcaf6, Zfp277, Rnf34, Chst3, Utp23, Drc2,
Prodh, Pdlim5, Or8b46, Mindy4, Tmem198b, Cdk13, Mslnl, Rsrc2, Ntpcr, Acad11, Spast, Tbxas1, Myod1, Tdrd3, Scd2, Nol7, Wnt11, Dazap1, Mettl25, Zfp992, Setd7, Abcb6, Smim1, Ogfrl1, Socs6,
Aqp3, Ppdpf, Cfb, Atp5po, Lysmd4, Scn7a, Stx3, Tprn, Slitrk3, Egr4, H2bc7, Nans, Psmc1, Zfp346, Prcd, Rsad1, Rbm12b2, Mul1, Josd2, Abca8a, Ankrd54, Shroom3, Lta4h, Zfp354a, Pitpnm3,
Notch1, Bpnt2, Rp2, Timd2, Washc2, Rtp4, Nkain2, Gas2, Psme1, Hadhb, Ccdc163, Kcnj10, Ktn1, Synm, Kif18a, Mrpl1, Sox5, Hspa1b, Fancf, Ccnd3, Acbd6, Fam98a, Pcdhb1, Pcid2, Cdh4,
Cd40, Cpq, Rnf24, Gdap2, Spatc1, Fads2, Ctso, Itgb4, Dennd11, Ric1, Itga8, Hrh1, Syvn1, Fen1, Tnfsf14, Stac2, Pxmp4, Pfkfb3, Kif2a, Ulk2, H2-Oa, Helb, Pdzd7, Zmym4, Tppp,
Cfp, Fut9, Gpsm1, Pgbd5, Txnrd2, Hars1, Snx20, Lin28b, Ighg3, Stk33, Hectd3, Mrpl49, Rsbn1, Crhbp, Sgo2b, Slc44a4, Rps23, Baiap2l2, Nrbp1, Ttbk2, Tshz2, Trio, Kctd2, Lamtor2, Arhgap24,
Aven, Vmn1r28, Tldc2, Igf2bp3, Plek, Cbr3, Itgb2l, C1qbp, Nfkb1, Pole2, Fam89b, Gm28778, Irf2bp2, Pex14, Plpp6, Zfp37, Crem, Gng2, Uqcrc2, Anapc1, Btnl1, Grb7, Brwd1, Tut7, Ppp2r3d,
Lrrcc1, Pop1, Tmem266, Dppa5a, Myl6, Mims1, Slx9, Pcdhac1, Eif1a, Tmem54, Ube2a, Uggt1, Shisal2b, Elof1, Wdr77, Chfr, Polrmt, Uggt2, Pptc7, Prkcb, Dpp9, Bcl7c, Tmem138, Rrm2, Ube2d3,
Catsperd, Cluh, Gm29094, Ergic3, Ocrl, Xrcc4, Slc25a29, Or51b6, Pknox1, Casc3, Rab5a, Nsd3, Men1, Gorasp1, Uevld, Reep5, Fdps, Tbc1d9, Rab3b, Mmp14, Gabrg2, Prrc2a, Pcca, Baz1b, Itch,
Gjd2, Apoo, Lct, Myocos, Pard6g, Zkscan6, Abhd16b, Gm44503, Gtse1, Ranbp9, Klhl22, Bcdin3d, Stxbp3, Ppp6c, Slirp, Bend7, Tbcel, Htatip2, Ubxn6, Ppp2r3c, Psmd9, Akt3, Ncbp2, Ypel5, Nsa2,
Fcf1, Krit1, Nanp, Slit2, 9130230L23Rik, 4930474N05Rik, Xrcc5, Ntng1, Rdh16f1, Fam184b, Lmo7, Shisa5, Lmf1, Mtmr1, Rnd2, Pdp1, Cpne6, Edn1, Mrps6, Cmtm5, Zfp41, Zbtb20, Pls1, Tmtc3, Nat9,
Hmgxb3, Actn1, Grm8, Gfra2, Arap2, Izumo1r, Ufsp2, Hgs, Fzd5, Susd3, Phf1, Col6a5, Phf23, Klhl24, Gga1, Prpf19, Ago3, Rgsl1, Hap1, Atosa, Trpc5os, Cfap74, Sf3a3, Gm4792, Calr3,
Atp6v1f, Wdr93, Trim7, Pgr, Gpr65, G3bp1, Txndc11, Igsf5, Pip5k1b, Gbp4, Spata7, Nadk, Nifk, Cpne2, Myo1b, Trim36, Ndufaf7, Kif21b, Ccng2, Cacna1h, D16Ertd472e, Nyx, Mtus1, Pfpl, Chd5,
Zhx2, Ccdc181, Polr2l, Eif3c, Ptpn2, Camkmt, Dennd10, Trappc6a, Herc3, Mrpl55, Sall2, Abraxas1, Fst, Hspbap1, Mab21l2, Pdap1, Slfn5, Ccdc59, 4933427D14Rik, Fam171b, Sf1, Dctn6, Chrdl1, Ca7, Nf1,
Alg3, Obsl1, Ifitm10, Wfdc21, Orai2, Chpf, Cdc50c, Cxcl12, Cep290, Etv6, Rbbp5, Vamp8, Tsc22d4, Cldn20, Zfhx3, Ormdl3, Trappc11, Wipf3, Sowaha, Atad2, Pot1a, Ppp1r12b, Cdkl2, AI182371, Dnajb13,
Fabp1, Plxnb1, Traf3ip2, Snx8, Ssna1, Rfesd, Ttll5, Spata31e2, Tpm3, Paics, Suclg1, Cep295nl, Tmem164, Stau1, Apaf1, Dnttip1, Cripto, Srsf10, Fam3c, Ccl27a, Zbtb21, Nucb2, Plpp5, Tnk2, Degs1l,
Ptprg, B4galt5, Vps4b, Selenow, Nr2e1, Grik2, Clrn3, Ankrd6, Mgat4e, Ccne2, Pgap4, Upb1, Rgs2, Slc43a2, Rufy1, Kcnb2, Rps27a, Gabbr1, Naxd, Eif2ak2, Gm26965, Ubald1, Stard9, Iglj4, Bcs1l,
Pds5b, Ttc8, Exosc5, Rgmb, Errfi1, Fbxo38, Crip3, Pdcl3, Adam12, Fabp5, Rab3a, Rai14, Malrd1, Hibadh, Prps2, Get4, Egln2, Cyp2c68, Adpgk, Aox3, Lime1, Opn3, Slc35a5, Cd276, Chrng,
Pycr3, Mpzl1, Btrc, Erh, Btg1, Ywhag, Gm28539, Tmprss5, Zng1, Trim12c, Rars1, Tafa1, Focad, Or5b24, Ublcp1, Per1, Gm9758, Aox1, Borcs8, Lhfpl2, Dhrs7, Txndc2, Pcsk5, Fchsd2, Hspd1,
Evi5, Fam78a, Cfap126, Rpl3l, Zfp13, Ttll8, Setd3, H60b, Fndc3a, Fut2b, Pkn1, Mrpl9, Plekhg2, Neb, Chrnb3, Zfp758, Rps27l, Ube2e3, Yy2, Bap1, 1700001J03Rik, Atp6v0a2, Appl2, Podxl, Kcnb1,
Cdyl, Zfp438, 4930513O06Rik, Mtg2, Serpinb3a, Cldn34b1, Gem, Dyrk1a, Arid4a, Saxo2, Taf7, Zswim3, Gnai2, Hltf, Hps5, Zcchc10, Pigl, Eya2, Ppil3, Trim69, Insig1, Or5b120, Sall3, Ttc39b, Ppp4r3b,
Nrde2, Arhgap35, Susd4, Xylt1, Tefm, Mtmr7, Cstb, Fyb1, Snx15, Tgfb1, Coa8, Lamc3, Nemp1, Rpl8, Coq7, Fam167a, Atpaf1, Smtnl2, Pla2g12b, Hspe1, Oxld1, Por, Il3ra, Kcnv2, Abhd6,
Abl1, Dclre1b, Arid4b, Map3k5, Cox16, Hmcn1, Hcrtr1, Gnb3, Gramd2a, Vps28, Ubxn10, Itgb1bp2, Stx8, Snrpf, Dusp7, Lca5l, Or2a20, Tmem209, Wdr5b, Zfp276, Wfs1, H1f3, Prkci, Pfdn6, H2ac15,
Mcf2, Fam216a, Myh10, Pex11b, Syt1, Rabl6, Rpgrip1l, Znhit1, Phlpp2, Bmal1, Emc4, Slc16a9, Ltbp4, Sgpl1, Orc4, Nuggc, Ehf, F930015N05Rik, Stum, Klhl14, Itpripl1, Fbxl2, Spice1, Stoml2, Lmln,
Ly6g6e, Rit1, Fn3k, Tmt1a, Ctnna2, Slc41a2, Myrip, Chek1, Ctxn2, Tmc8, Klk15, Arih2, Sox12, 1810062G17Rik, Eno2, Zfp608, Nrdc, Med11, Krtap1-3, Sclt1, Mpi, Slc25a51, Pde6d, Pgrmc1, Nxt1,
Knstrn, Arf3, Naga, Rdm1, Dusp1, Ankrd10, Nectin3, Taf1d, Irgm1, Pdgfb, Bahcc1, Hnrnpl, Col5a1, Agfg2, Bag5, Npat, Rax, Zfp64, Slc41a1, Ipo4, Prps1, Mcrip2, Mrpl45, Mtfr1l, Snrpd1,
Fbxw11, Chsy3, Fbxl19, Wfdc16, Higd2a, Ssmem1, Tacc1, Pank3, Dnah2, Slc29a3, Kdm3a, Arl2bp, Tac2, Gm527, Tgfbrap1, Ciao2b, Sik1, Taok1, Trmt10c, Cacna1c, Cox5b-ps, Psmd1, Htr5a, Lypd11, Rsl1,
Reep3, Plcb4, Srp9, Stard4, Rngtt, Idh1, Cln6, Tex13c2, Zfp113, Pecam1, Pigq, Fbxo24, Chmp3, 2310057M21Rik, Polr3g, Zbed3, Whr1, Osbpl5, Syde2, Gcnt4, Tbc1d14, L3mbtl1, Klhdc2, Rc3h2, Sntb2,
Ccdc28a, Rnf181, Jun, Wipf2, Entpd7, Tspan14, Fbxo8, Mocs1, Zmym3, Ulk4, Ube2q2, Flvcr1, Aif1, Exoc1l, Rgs20, Psmd13, Fmn2, Xiap, Tm2d2, Mapkapk2, Cdh23, Dnal1, Lyar, Rapgefl1, Gstp1,
Klhdc9, Nup93, Chst11, Zfp46, Cebpz, Smc2, Slc26a6, Iglj2, Zfp456, Pi4ka, Platr25, Kdm4a, Elp5, Gdpd1, Nbn, Thnsl1, Setdb2, Ap2a2, Fdxacb1, Rnf19b, Usp19, Cln3, Vmn2r89, Rras, Cacnb2,
Pde7a, Mtmr12, Retreg2, Aldh9a1, Fam76a, Tln2, Abcc6, Msrb2, Dhx8, Flg, Snx25, Ltn1, Egr2, Gm29394, Ttc5, Fam227a, Aplp1, Lix1l, Atxn2l, Rasl2-9, Plagl1, Hpn, Kremen1, Csde1, Samhd1,
Igsf6, Ociad2, Fbxl6, Capns1, Trp73, Plekhm1, Ndufa13, Pgs1, Ankrd34b, Gramd4, Zdhhc17, Rps6kb1, Foxa3, Tmem245, Lbhd1, Tmed4, G6pc3, Usp38, Ift70b, Mrps18b, Rad21, Usp9x, Zfyve19, Ddx20, Ccdc40,
Gtf3c4, Sqor, Sntg1, Daglb, Stag3, Ppih, Sf3b4, Ifi213, Wdpcp, Smpx, Trmt11, Dnajc17, Cenatac, Miox, Tcaim, Eaf2, Rdh5, Nes, Vapb, Atp5mk, Zfp618, Fas, Erc1, Irf7, Srgap2,
Dmxl1, Tmem265, Os9, Zfp26, Pld2, Slc75a1, Tsr2, Glce, Hadh, Lamp1, Or11g24, Hif3a, Defb40, Stx1b, Tbc1d23, Lbr, Vmn1r4, Brdt, Zfp598, Wdr76, Emilin1, Afg2a, Mien1, Polr3f, Gm3739,
Acsl1, Ppm1d, Marchf7, Cdcp2, Rap1a, Sgk2, Iglc1, Nsrp1, Dbndd2, A530084C06Rik, Crkl, Lbh, Eno3, Herpud1, Or8g53, Syngr1, Rsrc1, Fto, Syncrip, Irf5, Prokr1, Kcnmb4, Zfp62, Drc8, Ift54,
Fhit, Ccdc126, Abcd3, Ssb, Pold3, Snd1, Nup214, Ezh1, Itgb3bp, Or2n1e, Iah1, Gata3un, Hprt1, Yipf4, Sec24b, Zfas1, Tmc6, Cdca7l, Chd6, Sorcs2, Rragd, Slc20a2, Adprhl1, Znhit2, BC048679,
Gpc6, Sema3c, Ppp2r2b, Ifit3, Ldb1, Smu1, Etfa, Tubgcp2, Irf8, Tor2a, Rab3ip, Coro1a, Pals1, Scrib, Slc35f6, Ablim1, Cdca4, Spop, Tmf1, Srpra, Entrep2, Lipt1, Ptpn20, Pdhb, Adck1,
Nyap1, Cnot4, Sharpin, Mcemp1, Mknk1, Lemd3, Lsm2, Acsm2, Neto1, Clk2, Hs2st1, Rfng, Prtg, Npc2, Rbm48, Exog, Abcc1, Wdr91, Or10d4, Psme2, Reln, Itpr1, Jak2, Eif5a2, Yju2,
Slc12a9, Col9a2, Tmed7, Prim2, Strn3, Napsa, Dll4, Cbx2, Asphd2, Tpx2, Serpine3, Ppil6, Klhl3, Naip5, Ces1g, Arhgap21, G6pdx, Gins2, Nmt1, Nkiras2, Borcs5, Rybp, Ddit3, Mtnd3, Cdon,
Alpk1, Uso1, Pggt1b, Kif3b, H2-Q6, Slc5a11, Lgalsl, Atp6v0d1, Plscr5, Rbm10, Hspb1, Kif15, Slc30a5, Tiparp, Anks1b, Klhl28, Rmnd5a, Tunar, Nr4a2, Olfml2b, Pglyrp2, Traj19, Slc25a25, Prox1, Lmtk3,
Sc5d, Gpr157, Zfp213, H2-T10, Cramp1, Nxn, Rab42, Krabd3, Raet1d, Tmem170b, Mmp20, Cdkn1a, Acbd4, Katna1, Habp4, Iscu, Meox2, Rnf113a2, Akt1, Nudt17, Lpcat3, Spag5, Znhit3, Psrc1, Sfi1,
Ring1, Hnrnpul1, Lilrb4b, Psmd6, Bcl2l15, Snx12, Gemin8, Rtn4r, Elane, Plaa, Adamts9, Trap1, Cep41, Uba6, Prdm10, Nmbr, Usf3, Ice1, Mpst, Vps16, Hspa13, Zfp558, H3c1, Txnl4b, Meis2,
Commd8, St6galnac2, Hdac11, Traj49, Pde6h, Or5d45, Srp19, Vps8, Lmntd1, Kcnh8, Magoh, Slc5a6, Arg1, Rbm47, Col4a5, Vma12, Tspan13, Zfp711, Rbpj, Cdip1, Smarca5, Acoxl, Wdr26, Atp7a, Gm10447,
Pwwp2a, Pdcd2l, Zfp81, Mical2, Rnf20, Lmbrd2, Ms4a10, Elovl5, Kazn, Mta1, Pygm, Acaca, Dlgap5, Pld3, Pou3f3, Adgrl1, Sec63, Eml4, Isoc2b, Lrsam1, Fam131b, Pdhx, Gm15517, Limch1, Acox1,
Smim20, Large2, Dhx40, Pdlim7, Cops2, Alg13, Eral1, Bdh2, Tbx2, Rdh10, Fbxo45, Cldn19, Nfat5, Zfp617, Gata4, Txnip, Naca, Nsl1, Pnma1, Pogz, Aanat, Acyp2, Vsig2, Tmed1, Nrbp2,
Helz, Dnase1l3, Lrtm2, Cfap119, Zfp12, Mecr, Pgk1, Ganc, Rskr, Uba3, Or7d10, Bmpr1b, Iqgap2, Prkcg, Ptgr3, Or1e23, Bag1, Fam120b, Ddx23, Ppp2r5e, Ccdc81, Zfp382, Tmem62, Pkhd1, Pcgf3,
Sp100, Slc33a1, Enpp4, Omg, Rhd, 2310061I04Rik, Mms19, Bloc1s3, Tgds, Ggct, Limk1, Uqcc4, Hsd17b10, Ube2n, Angel2, Phf6, Lrrc2, Lpcat2, Nfu1, Bet1, Etv1, Slc17a5, Rpl21, Tmem178b, Alg14,
Ttll11, Ptprc, Cntfr, Gm17019, Tpte, Fancb, Lrriq4, Pcdhgb4, Cyp51, Fmn1, Gm5592, Rd3, Tm7sf2, Gckr, Naa11, Atg4d, Sdha, Esf1, Isyna1, L2hgdh, Stard7, Arrdc4, Srsf6, Srsf7, Tmem198,
Mrps10, Rpl23a, Tmed5, Lypd8l, Phldb1, Tbx6, Zfp956, Sirt2, Senp6, Ift122, Dpysl2, Tzmp1, Zfc3h1, Ppcs, Epha2, Ebf1, Ank1, Rex2, Snapc2, Rab43, Rpl13a, Pias3, Wdr48, Slf2, Tmem175,
Ccdc47, Myo10, Tfcp2l1, Fam53b, Edem2, Sephs2, Pfdn1, Gm4841, Slc60a2c, Slfn2, Dyrk2, Morf4l1, Rhou, Or12d12, Ywhaz, Herc1, Elapor1, Ppp1r8, Slc2a5, Brd10, Mapt, Arhgap4, Rfc5, Usp31, Ephb6,
Eppin, Hoxa9, Usp39, Zmat2, Plch2, Entpd3, Hmgcs1, Tmem79, Ankra2, Pdxp, Brsk2, Anxa2, Tfeb, Tubb2a, Gm14322, Slc7a4, 4933424G06Rik, Prkab2, Ppp1ca, Rars2, Ankzf1, Gm11214, Dgkz, Sack1b, Bmp5,
Tmprss4, Ercc1, Ocm, Dohh, Igkv1-131, Btbd2, Tspan9, Chmp5, Derpc, Mat1a, Aldoc, Ifng, Bin1, Ddrgk1, Ctps1, Mlf2, Prune1, Hnrnpd, Prkrip1, Hoxa1, Prm3, Gm9922, Prima1, Tpr, Ndufb8,
Chrm2, Prss23, Zfp266, Sac3d1, Adam32, Cd24a, Ggnbp1, Fubp1, Cenpu, Cdc42bpa, Ppm1b, Ednrb, Hsdl2, Fam219b, Fgfr2, Gm21983, Apbb1ip, Cbarp, Klhl32, Kmt5b, Dpm3, Trib1, Cpox, Sh2d3c, Vgf,
Dbp, Stk11ip, Pnpla3, Wdr41, Lrrtm2, Tas2r117, Fancg, Trim71, Incenp, Asprv1, Gnl1, Pms1, Rev3l, Prr9, Cntn6, Prdx1, Cd36, Morn1, Abi1, Tril, Ppp1r9a, Tars2, Cars1, Troap, Abcd1,
Bmper, Mxi1, Msh2, Gna14, Rcn3, Rpa3, Cdca5, Dnah11, Fam174c, Paxip1, Gnb1, Cdkl4, Tbcc, Oard1, Taf3, Scamp4, Rps6ka1, Cc2d2a, Igtp, Lpar2, Col1a1, Slc30a7, Tmem106c, Atp6ap1, Foxo6,
Cep78, Gss, Tnni2, Adgrb1, Ankhd1, Sike1, Cenpn, Kcnh6, Pabpc4l, Isg20, Sub1, Nrg1, Anxa8, Adat3, Slc4a1ap, Arfgef2, Plod1, Rxrg, Slc25a12, Lilra5, Rbm26, Rbbp8, Rps3a1, Klc3, Kcnj9,
Tnfaip2, Nr2c2ap, Ndufc1, Kbtbd12, Tnks, Bhlhe40, Rab3il1, Dlat, Elovl6, Dusp23, Cutal, Homer2, Bcap31, 1700018B08Rik, Bloc1s1, Wdr83, Mogs, Dnaaf11, Penk, Snx31, Atp8a1, Pcdhac2, Fbl, Kdm8, Rmdn3,
Hsd11b1, Sar1a, Tcf3, Cxcl14, Metrnl, Has3, Nubp1, Nek1, Psmb4, Aph1b, Supt20, Alox5ap, Zbtb4, Slbp, Ccz1, Lrriq1, Arhgap26, Nbas, Phldb3, Pttg1ip, Odad1, Dlgap2, Mpc2, Ints12, Lipa,
Mettl4, Aftph, Nav2, Pofut2, Hgh1, Nckap1, Ncapg, Micu1, Cobll1, Igkc, Ssbp4, Pabpc1l, Ehmt2, Gm42878, Hipk1, Tfip11, Tbc1d31, D130052B06Rik, Hoxb1, Kirrel3, Cyp2j7, Fanci, Cant1, Irf4, Ttc21a,
Nsun6, A730061H03Rik, Ackr3, Brcc3, Ccdc171, Kctd21, Kl, Myd88, Bach2, Pmvk, Prep, Far2, Nedd8, Clybl, Id4, Fgfbp3, Epha6, Smg7, Traf5, Tsga10, Cfap57, Hgfac, Madd, Zscan5b, Sparc,
1700056E22Rik, Pigk, Cx3cl1, Ipo9, Tnfrsf21, Cep152, Suz12, Actl6b, Atp1b2, Gm43738, Pdik1l, Cts8, Capn2, Cdk18, Tbpl1, Ntsr2, Gm10912, Camk2d, Gdap1, AK157302, Mdm4, Chmp4b, Thap4, Mrps7, Khdc1a,
Tlcd1, Map2k3, Lsr, Il1rap, Atxn1l, Pag1, Kpna6, Psmd7, Zfp229, Aig1, Carnmt1, Gm20708, Hexim1, Zbtb11, Unc13a, Enkur, Atf1, Ppil4, Ehd1, Pik3c2a, Ankrd26, Scand1, Psmb5, Inhba, Atpsckmt,
Smyd2, Scaf4, Dcps, Gm11175, Tenm4, Foxe1, Muc19, Capn15, Cnnm3, Zfp282, Rnf141, Supt7l, Pwwp3a, Psmb7, Zmym1, Npy2r, Tiam2, Uqcrh, Stimate, Ttc19, Suds3, Pcdha10, Tespa1, Itprip, Trim27,
Gpd1l, Foxm1, Tia1, Map3k7, Lat2, Mpp1, Trafd1, Mospd3, Pelo, Rtkn, Ifna11, Calcoco1, Gm9776, Parp16, Dzank1, Wee1, Mtch2, Lcmt2, Gm19426, Mvk, Prpsap2, Plekhb2, Zfp982, Pak4, Prss3,
Tyw3, Tor3a, Thy1, Wdr4, Ttll9, Rnf122, Qtman, Drap1, Rplp0, Lpgat1, Arfgap2, Adra1b, Ttll12, Cacna1g, Tex9, Lrrfip2, Mr1, Stk35, Svs4, Mios, Rnf11, Dlx1, B9d2, Riok3, Ppp6r3,
Irx3, Hps6, Usp5, Or8s8, Ireb2, Grid2, Wdfy3, Gnpda2, Eif4ebp1, Rwdd2a, Dennd4b, Stim2, Brix1, Myadm, Rpl10a, Psma7, Cux2, Sidt1, Vmn1r56, Itgb1, Dclk1, Lpar1, Pcmtd2, Fem1b, Akap8
